Carcinoma, Signet Ring Cell
Homo sapiens, Harmonizome dataset DisGeNET Gene-Disease Associations

Link: https://www.disgenet.org/browser/0/1/0/C0206696
Set type: disease
Association: gene-disease associations curated from genetic association studies
Measurement: genetic association by data aggregation from genome-wide association and other genetic association studies

Genes (68):
- PLA2G2A (phospholipase A2 group IIA)
- MUC6 (mucin 6, oligomeric mucus/gel-forming (gene/pseudogene))
- PIK3CA (phosphatidylinositol-4,5-bisphosphate 3-kinase catalytic subunit alpha)
- DNMT3A (DNA methyltransferase 3 alpha)
- TMEM207 (transmembrane protein 207)
- REG4 (regenerating family member 4)
- GALNT14 (polypeptide N-acetylgalactosaminyltransferase 14)
- PIK3CB (phosphatidylinositol-4,5-bisphosphate 3-kinase catalytic subunit beta)
- CADM4 (cell adhesion molecule 4)
- CDH1 (cadherin 1)
- PDPN (podoplanin)
- CASP10 (caspase 10)
- SLC2A1 (solute carrier family 2 member 1)
- WNT8B (Wnt family member 8B)
- ATOH1 (atonal bHLH transcription factor 1)
- MUC1 (mucin 1, cell surface associated)
- BRAF (B-Raf proto-oncogene, serine/threonine kinase)
- ERBB2 (erb-b2 receptor tyrosine kinase 2)
- RUNX1 (RUNX family transcription factor 1)
- TTF1 (transcription termination factor 1)
- CTSE (cathepsin E)
- CTNNB1 (catenin beta 1)
- MUC5AC (mucin 5AC, oligomeric mucus/gel-forming)
- ARHGAP26 (Rho GTPase activating protein 26)
- WWOX (WW domain containing oxidoreductase)
- MUC4 (mucin 4, cell surface associated)
- CTNNA1 (catenin alpha 1)
- CD68 (CD68 molecule)
- PLA2G1B (phospholipase A2 group IB)
- CDKN2A (cyclin dependent kinase inhibitor 2A)
- REG1A (regenerating family member 1 alpha)
- CCS (copper chaperone for superoxide dismutase)
- BCL2 (BCL2 apoptosis regulator)
- TP53 (tumor protein p53)
- MMP13 (matrix metallopeptidase 13)
- TAFAZZIN (tafazzin, phospholipid-lysophospholipid transacylase)
- EGFR (epidermal growth factor receptor)
- RAB33A (RAB33A, member RAS oncogene family)
- KRAS (KRas proto-oncogene, GTPase)
- NOXO1 (NADPH oxidase organizer 1)
- PIK3CD (phosphatidylinositol-4,5-bisphosphate 3-kinase catalytic subunit delta)
- EML4 (EMAP like 4)
- ALK (ALK receptor tyrosine kinase)
- WWTR1 (WW domain containing transcription regulator 1)
- DNMT1 (DNA methyltransferase 1)
- STARD3 (StAR related lipid transfer domain containing 3)
- MECP2 (methyl-CpG binding protein 2)
- PLA2G6 (phospholipase A2 group VI)
- GZMB (granzyme B)
- PIK3CG (phosphatidylinositol-4,5-bisphosphate 3-kinase catalytic subunit gamma)
- ESR1 (estrogen receptor 1)
- DOCK11 (dedicator of cytokinesis 11)
- CCL21 (C-C motif chemokine ligand 21)
- NKX2-1 (NK2 homeobox 1)
- GATA3 (GATA binding protein 3)
- SATB2 (SATB homeobox 2)
- MAPK14 (mitogen-activated protein kinase 14)
- NCAM1 (neural cell adhesion molecule 1)
- FOXP3 (forkhead box P3)
- CLDN18 (claudin 18)
- MUC3A (mucin 3A, cell surface associated)
- MME (membrane metalloendopeptidase)
- PTEN (phosphatase and tensin homolog)
- CDX2 (caudal type homeobox 2)
- MGMT (O-6-methylguanine-DNA methyltransferase)
- SMAD4 (SMAD family member 4)
- MUC2 (mucin 2, oligomeric mucus/gel-forming)
- APC (APC regulator of Wnt signaling pathway)
